InterPro Predicted Protein Domain Annotations
Organism: Homo sapiens
Source: Harmonizome
Protein domains predicted for gene products based on sequence similarity to known domain signatures

Ran GTPase-activating protein: RANGAP1
Protein of unknown function DUF3337: WDR48
L6 membrane: TM4SF1, TM4SF18, TM4SF19, TM4SF20, TM4SF4, TM4SF5
Teneurin-4: TENM4
Hs1/Cortactin: CTTN, HCLS1
Bacterial surface antigen (D15): SAMM50
PIG-P: PIGP
AP endonuclease 1: APEX1, APEX2
Myelin proteolipid protein PLP: GPM6A, GPM6B, PLP1
Protein of unknown function DUF4521: SHLD1
Rabaptin: RABEP1, RABEP2
Creatinase/Aminopeptidase P, N-terminal: PEPD, XPNPEP1, XPNPEP2, XPNPEP3
Splicing factor ELAV/HuD: ELAVL1, ELAVL2, ELAVL3, ELAVL4
Somatomedin B, chordata: ENDOU, ENPP1, ENPP2, PRG4, VTN
Protein of unknown function DUF4594: CCDC9B, CCDC9
Carbohydrate-binding WSC: KREMEN1, KREMEN2, PKD1, WSCD1, WSCD2
Apolipoprotein A-II (ApoA-II): APOA2
Pinin/SDK: PNN
Protein of unknown function DUF4610: PAXX
Aminoglycoside phosphotransferase: ACAD10, ACAD11, HYKK
Laminin I: LAMA1, LAMA2, LAMA3, LAMA4, LAMA5
Kynureninase: KYNU
Domain of unknown function DUF4211: CCDC82, PRR12, QSER1
Protein of unknown function DUF4495: KIAA0825
Sperm surface protein Sp17: SPA17
G0/G1 switch protein 2: G0S2
Protein of unknown function DUF3402: STRIP1, STRIP2
Tetrapyrrole methylase: DPH5
Impact, N-terminal: IMPACT
Protein of unknown function DUF541: IRAK1BP1
